Organism: Mus musculus
Source: Enrichr library ENCODE TF ChIP-seq 2015
Set type: target genes near binding peaks of a transcription factor in ChIP experiments
Resource: http://genome.ucsc.edu/ENCODE/downloads.html

Genes (2515):
1110002L01Rik, 1110004F10Rik, 1110038F14Rik, 1500015A07Rik, 1600012H06Rik, 1700001G11Rik, 1700001G17Rik, 1700003F12Rik, 1700003G18Rik, 1700007L15Rik, 1700028E10Rik, 1700034H15Rik, 1700034P13Rik, 1700037C18Rik, 1700065D16Rik, 1700084E18Rik, 1700113A16Rik, 1700120K04Rik, 1810010H24Rik, 1810024B03Rik, 1810030O07Rik, 1810044D09Rik, 1810055G02Rik, 2010109A12Rik, 2210039B01Rik,
2310001K24Rik, 2310011J03Rik, 2410003L11Rik, 2500004C02Rik, 2510002D24Rik, 2610020C07Rik, 2610507I01Rik, 2700049A03Rik, 2810001G20Rik, 2810013P06Rik, 2810408A11Rik, 2810408I11Rik, 2900060B14Rik, 3110001I22RIK, 3110009E18Rik, 3110040N11Rik, 3110045C21Rik, 3110056K07Rik, 4732416N19Rik, 4833420G17Rik, 4930455D15Rik, 4930473A02Rik, 4930502E09Rik, 4930522O17Rik, 4930563M20Rik,
4930581F22Rik, 4931440J10Rik, 4933432I09Rik, 4933433G15Rik, 4933436E23Rik, 4933439C10Rik, 5430402O13Rik, 5430405H02Rik, 5730420D15Rik, 5830454E08Rik, 6230400D17Rik, 6330549D23Rik, 9330133O14Rik, 9330159M07Rik, 9530052E02Rik, A230056P14Rik, A230072C01Rik, A430005L14Rik, A630066F11Rik, A630089N07Rik, A930005H10Rik, AA465934, AA543186, Aagab, Aars1,
Aarsd1, Aasdh, Abcb8, Abcc10, Abcc4, Abce1, Abcf1, Abcf2, Abcf3, Abhd1, Abhd11, Abhd12, Abhd13, Abhd16a, Abhd18, Abhd5, Abraxas1, Acadvl, Acbd5, Acbd7, Acer3, Acly, Aco2, Acot8, Acp1,
Actr10, Actr1a, Actr2, Actr3, Actr3b, Actr6, Adam17, Adam8, Adat1, Adat3, Adck1, Adipor1, Adpgk, Adprh, Adprm, Adrb2, AF357399, Afmid, Agfg1, Ago3, Agpat4, Agpat5, Agxt, Ahctf1, Ahcyl1,
Ahsa1, AI314180, AI467606, AI597479, Aimp2, Airim, Airn, AK010878, Ak1, Akap8, Akap8l, Akip1, Akr1b10, Akr1c13, Alad, Alas1, Aldh3a2, Aldh4a1, Alg10, Alg2, Alg3, Alg8, Alkbh1, Alkbh7, Alox8,
Amd1, Amd2, Amh, Amigo3, Amn1, Ampd2, Amz1, Amz2, Anapc1, Anapc10, Anapc13, Anapc15, Anapc5, Ankdd1b, Ankfy1, Ankhd1, Ankle1, Ankle2, Ankrd10, Ankrd11, Ankrd24, Ankrd26, Ankrd37, Ankrd39, Ankzf1,
Anp32e, Antkmt, Ap1g1, Ap1m1, Ap2b1, Ap2m1, Ap3m1, Ap3s2, Ap4m1, Ap5z1, Apaf1, Apbb1ip, Apbb3, Apex1, Apip, Aplf, Aplp2, Apmap, Apon, Appbp2, Appbp2os, Arb2a, Arf2, Arf4, Arfip2,
Arhgap1, Arhgap11a, Arhgap27, Arhgap45, Arhgef39, Arid4a, Arl15, Arl2, Arl4d, Arl6ip1, Arl6ip5, Arln, Armc9, Arpc4, Arrdc3, Asah1, Asb1, Ascc1, Asf1b, Ash2l, Asns, Asnsd1, Asph, Aspm, Atat1,
Atf5, Atf6, Atg101, Atg12, Atg14, Atg16l1, Atg4b, Atic, Atp13a1, Atp1a1, Atp5f1c, Atp5f1d, Atp5mc1, Atp5me, Atp5mg, Atp6ap1, Atp6v0a1, Atp6v0c, Atp6v0c-ps2, Atp6v1a, Atp6v1d, Atp6v1g2, Atp6v1h, Atp7b, Atp8a1,
Atpaf2, Atrip, Atxn1, Atxn7l2, AU022252, AU041133, Aurka, Aurkaip1, AV051173, AW209491, AW549877, Azin1, B130034C11Rik, B230208H11Rik, B230219D22Rik, B330016D10Rik, B3galt5, B3gat3, B3gnt2, B3gnt9, B4galt1, B4galt3, B4galt7, B930059L03Rik, Babam1,
Bag5, Bak1, Bard1, Baz1a, Baz1b, Bbc3, Bbx, BC003331, BC003965, BC016423, BC017158, BC018242, BC026590, BC029722, BC031181, BC048403, BC048609, BC051226, BC052040, BC056474, BC090627, Bcas2, Bckdha, Bcl2l12, Bcl2l13,
Bcl7a, Bcl7b, Bclaf1, Bdkrb1, Bhlha9, Bicd1, Bicd2, Bin3, Birc5, Bkgd, Bloc1s6, Bltp3a, Blzf1, Bms1, Bnip1, Bora, Borcs7, Bpgm, Bphl, Brat1, Brca2, Brcc3, Brd8, Brd9, Brdt,
Brip1, Brms1l, Bsdc1, Btbd9, Btd, Btf3, Btf3l4, Btg1, Bud13, Bud31, Bzw2, C130036L24Rik, C1d, C2cd5, C330024D21Rik, C530005A16Rik, C87436, C920021L13Rik, Ca15, Cab39l, Calhm1, Calm2, Calu, Caml, Cand1,
Canx, Capn10, Caprin1, Caprin2, Cars2, Casp3, Casp6, Cat, Catsper2, Cbfa2t3, Cc2d1b, Ccdc117, Ccdc127, Ccdc137, Ccdc174, Ccdc18, Ccdc38, Ccdc43, Ccdc47, Ccdc51, Ccdc59, Ccdc62, Ccl25, Ccnb1, Ccnb2,
Ccnc, Ccnd2, Ccnd3, Ccnf, Ccng1, Ccni, Ccnk, Ccnl1, Ccnl2, Ccnt1, Cct3, Cct5, Cct6a, Cct6b, Cct8, Cd164, Cd244a, Cd37, Cd46, Cd47, Cd5, Cd81, Cdadc1, Cdan1, Cdc25c,
Cdc26, Cdc37l1, Cdc40, Cdc42ep4, Cdc42se1, Cdc6, Cdc73, Cdca5, Cdca7, Cdca8, Cdh24, Cdk1, Cdk10, Cdk11b, Cdk12, Cdk5rap3, Cdk7, Cdkn1b, Cdnf, Cdpf1, Cebpzos, Cenatac, Cenpa, Cenpn, Cenpt,
Cenpw, Cep20, Cep295, Cep43, Cep57, Cep63, Cep70, Cep76, Cep83os, Cep97, Cercam, Cers6, Cetn3, Cfap298, Cfap53, Cfap68, Cfap96, Chac2, Chaserr, Chchd1, Chchd4, Chd2, Chd4, Chek1, Chek2,
Cherp, Chka, Chkb, Chmp7, Chp1, Chrac1, Chrng, Chst14, Chtf18, Ciao1, Ciao2b, Ciapin1, Cinp, Cip2a, Cipc, Cited4, Cklf, Clcn3, Cldn11, Clic1, Clic4, Clk4, Cln5, Cln8, Clns1a,
Clp1, Clpp, Clspn, Clta, Clybl, Cmc2, Cmya5, Cnbd2, Cnbp, Cnih2, Cnot11, Cnot9, Cnppd1, Cnpy2, Cntrl, Cntrob, Coa4, Coa5, Coa6, Coa8, Cog5, Col4a3, Col4a4, Commd1, Commd10,
Commd5, Commd6, Copa, Copb2, Copg1, Cops3, Cops5, Cops6, Cops7b, Cops8, Coq10b, Coq3, Coq6, Coq7, Coq9, Cox10, Cox11, Cox15, Cox16, Cox18, Cox5a, Cox7a1, Cox7a2, Coxfa4, Cpeb2,
Cpox, Cpsf2, Cpsf7, Cpt2, Cptp, Crat, Creb1, Crebzf, Crip2, Cry2, Cryba2, Crygc, Crygd, Crygf, Cse1l, Csf2rb, Csnk2a1, Cspp1, Csrnp2, Ctbs, Ctc1, Ctdspl2, Ctnnb1, Ctsd, Ctse,
Ctu1, Ctxn1, Cutc, Cwc25, Cwc27, Cxxc1, Cyb561d2, Cyb5a, Cyb5b, Cyb5d1, Cyb5d2, Cyp20a1, Cyp4f13, Cyp4f41-ps, Czib, D030047H15Rik, D030056L22Rik, D130043K22Rik, D17H6S53E, D2hgdh, D8Ertd738e, D930015M05Rik, Dancr, Dand5, Dapp1,
Dbi, Dbnl, Dbp, Dbr1, Dcaf11, Dcaf12, Dcaf17, Dcaf6, Dcaf8, Dcdc2b, Dcps, Dctn5, Dctn6, Dctpp1, Ddit4, Ddrgk1, Ddx17, Ddx21, Ddx23, Ddx24, Ddx27, Ddx31, Ddx39b, Ddx3x, Ddx41,
Ddx54, Ddx56, Ddx59, Def6, Defb20, Degs1, Dele1, Dennd10, Dennd4a, Depdc1b, Dera, Derl1, Derl2, Desi2, Dgat1, Dguok, Dhcr24, Dhdds, Dhps, Dhrs11, Dhrs4, Dhrs7, Dhrs7b, Dhx35, Dhx38,
Diaph3, Dimt1, Dis3, Dkc1, Dlst, Dmac2l, Dmtf1, Dnaaf10, Dnah10, Dnai7, Dnaja3, Dnajb2, Dnajb4, Dnajb6, Dnajb9, Dnajc17, Dnajc19, Dnajc28, Dnajc5, Dnajc9, Dnase1, Dnase1l1, Dnase1l2, Dnd1, Dnm1l,
Dpagt1, Dph3, Dph5, Dph6, Dph7, Dpm2, Dpp3, Drc8, Dsn1, Dtd2, Dtwd1, Dtwd2, Dtx2, Dtymk, Dus4l, Dusp11, Dvl2, Dxo, Dynlrb1, Dynlt2a2, Dynlt2a3, Dyrk1b, Dyrk3, Dyrk4, E230016M11Rik,
E330020D12Rik, Eaf1, Eapp, Ebag9, Ebpl, Echs1, Eci1, Edc4, Eed, Eef1akmt2, Eef1d, Eef1g, Efcab11, Efcab14, Efhc1, Ehmt2, Eif2ak3, Eif2b1, Eif2b2, Eif2b3, Eif2b5, Eif2d, Eif2s1, Eif2s3x, Eif3a,
Eif3b, Eif3e, Eif4a3, Eif4e2, Eif4g1, Eif5b, Eipr1, Elac2, Elk4, Elmod3, Eloc, Elp1, Elp2, Elp6, Emc10, Emc4, Emc7, Emc9, Eme1, Emg1, Eml3, Emsy, Ensa, Eny2, Ep300,
Epc1, Epg5, Epm2a, Epm2aip1, Epn1, Eprs1, Eral1, Ercc3, Ercc5, Ercc6, Ercc6l2, Erg28, Ergic2, Erh, Ermard, Ermardl2, Ermp1, Ero1a, Erp29, Erv3, Esco1, Esco2, Esyt2, Etfbkmt, Etfrf1,
Etnk2, Etohd2, Etv3, EU599041, Exd1, Exd2, Exo5, Exoc3, Exosc1, Exosc3, Exosc4, Exosc6, Exosc7, Ezr, F420014N23Rik, Faap100, Fadd, Fads6, Fahd1, Fahd2a, Faiml, Fam120b, Fam174a, Fam174c, Fam177a,
Fam177a2, Fam209, Fam219b, Fam53b, Fam72a, Fan1, Fancc, Fancf, Fanci, Fancl, Fancm, Farp2, Farsa, Farsb, Fastkd2, Fbxl12, Fbxl12os, Fbxl18, Fbxl6, Fbxl9, Fbxo38, Fbxo48, Fbxo5, Fbxw11, Fbxw4,
Fcer1g, Fdxacb1, Fdxr, Fem1a, Fem1b, Fgfr1op2, Fh1, Ficd, Fkbp1a, Fkbp3, Flcn, Flot1, Focad, Fos, Foxo4, Foxred1, Fpgs, Frat2, Frrs1, Fsaf1, Ftsj3, Fubp1, Fyco1, G2e3, G3bp1,
Gabarap, Gabpb2, Gadd45b, Gadd45gip1, Gak, Gale, Gar1, Garin5a, Gars1, Gata1, Gata3un, Gatad2a, Gatb, Gatc, Gbe1, Gcn1, Gemin2, Gemin6, Get3, Gfm2, Ggct, Ggnbp1, Gid4, Gigyf2, Gin1,
Gins1, Gipr, Git2, Gjb4, Glb1, Glg1, Glmn, Glod4, Glrx, Gm10052, Gm10778, Gm10825, Gm10941, Gm12238, Gm13272, Gm15760, Gm15772, Gm15850, Gm16023, Gm16062, Gm16861, Gm16907, Gm19710, Gm1976, Gm20604,
Gm20605, Gm38431, Gm4013, Gm4890, Gm5113, Gm5129, Gm5617, Gm5643, Gm9895, Gm9958, Gmfg, Gmppa, Gmpr2, Gmps, Gna15, Gnai3, Gnb2, Gng14, Gng3, Gnl2, Gnpat, Golga1, Golga7, Golph3l, Gon4l,
Got1, Gpaa1, Gpalpp1, Gpatch2l, Gpatch3, Gpatch4, Gpbp1l1, Gpn2, Gpn3, Gpr137, Gpr146, Gpr155, Gpr180, Gpr31b, Grk4, Grk5, Grpel1, Grpel2, Gsk3a, Gspt1, Gsto1, Gstz1, Gtf2a1, Gtf2b, Gtf2e1,
Gtf2f1, Gtf2h3, Gtf2h5, Gtf3c2, Gtf3c4, Gtf3c6, Gtpbp4, Gtpbp8, Gtse1, Gusb, H13, H2-D1, H2-L, H2-M10.1, H2ac15, H2ac21, H2ac6, H2bc1, H2bc14, H2bc15, H2bc4, H2bc6, H2bc7, H3c6, Hacl1,
Hacl2, Hadha, Hadhb, Haus2, Haus4, Haus5, Haus8, Hax1, Hbb-b1, Hbb-b2, Hbp1, Hcfc1, Ppox, Hdac2, Hdhd3, Hdlbp, Heatr3, Hectd1, Hells, Herpud1, Hes6, Higd1a, Higd2a, Hikeshi, Hilpda,
Hint1, Hk2, Hmg20a, Hmgb1, Hmgb2, Hmgcl, Hmgxb3, Hmox1, Hnrnpa1, Hnrnpc, Hps1, Hps6, Hsbp1, Hscb, Hsd17b12, Hsf1, Hsp90b1, Hspa14, Hspa4, Hspa9, Hspb6, Hspb9, Htra4, Huwe1, Hyls1,
Hypk, Iah1, Iars1, Iba57, Ibtk, Icam1, Idh3g, Idua, Ier2, Iffo1, Ifi30, Ifi35, Ifitm2, Ifitm5, Ifnar2, Ifrd2, Ift172, Iftap, Imp3, Ighmbp2, Igtp, Ik, Il11ra1, Il17c, Ilf2,
Ilkap, Immt, Imp4, Impact, Impdh2, Incenp, Ing1, Ing4, Inhca, Inka1, Ino80b, Ino80dos, Inpp5b, Inpp5d, Inpp5k, Insm2, Ints11, Ints13, Ints2, Ints3, Ipmk, Ipo13, Ipo8, Iqcc, Iqch,
Irak1bp1, Irak4, Irf3, Irf9, Irgm1, Irgm2, Isca1, Isca2, Isoc2a, Isoc2b, Ist1, Itga2b, Itpa, Itpkc, Itpr1, Itsn2, Ivns1abp, Jade1, Jmjd6, Jmjd7, Jpt2, Kansl2, Kars1, Kat7, Kat8,
Kcnip4, Kcnk7, Kcnn4, Kcnq1ot1, Kctd16, Kctd2, Kctd5, Kdg4, Kdm4b, Kdm5a, Kdm8, Kel, Khdc4, Khk, Kidins220, Kif11, Kif18b, Kif20a, Kif2c, Kifbp, Kin, Sco1, Klf9, Klhdc1, Klhdc9,
Klhl18, Klhl21, Klhl23, Kptn, Kri1, Krtap10-22, Krtap10-31, Krtap10-4, Krtap12-1, Krtap12-21, Krtap4-25, Kyat1, L2hgdh, Lactb2, Lamtor1, Lamtor2, Lamtor5, Larp7, Lars2, Las1l, Lasp1, Ldhd, Lemd2, Lenep, Leng8,
Letm2, Lig1, Lin37, Lin52, Lin7b, Lin7c, Tgs1, Lins1, Lipt2, Lmbr1, Lmbrd1, Lmf2, Lmln, LOC547349, Lockd, Lpar2, Lrch4, Lrp10, Lrr1, Lrrc47, Lrrc57, Lrrd1, Lsg1, Lsm12, Lss,
Ltn1, Luc7l, Luc7l2, Lypla1, Lypla2, Lyrm2, Lztr1, Mad1l1, Mad2l1, Madd, Maf1, Mageb3, Magoh, Mak16, Man1b1, Man2c1, Map1lc3b, Map2k2, Map2k3, Map3k6, Mapk1, Mapk8ip3, Marchf3, Mars1, Mastl,
Mau2, Mbd1, Mbip, Mboat7, Mcm3, Mcm3ap, Mcm4, Mcm7, Mcm8, Mcph1, Mcts2, Mdc1, Mdh2, Mdm4, Mdn1, Med1, Med21, Med27, Med7, Meiob, Metap1d, Mettl16, Mettl17, Mettl21a, Mettl22,
Mettl23, Mettl25, Mettl28, Mettl3, Mettl6, Mettl8, Mfap1a, Mfsd2b, Mga, Mgarp, Mia, Midn, Mif4gd, Mims1, Mipol1, Mir1224, Mir17, Mir18, Mir1893, Mir1905, Mir1938, Mir1945, Mir1949, Mir1956, Mir1962,
Mir19a, Mir19b-1, Mir200c, Mir207, Mir20a, Mir23a, Mir24-2, Mir25, Mir27a, Mir27b, Mir3061, Mir3077, Mir3091, Mir320, Mir33, Mir410, Mir423, Mir449a, Mir449b, Mir5100, Mir5114, Mir697, Mir7-1, Mir707, Mirlet7i,
Mis12, Mitd1, Mix23, Mlst8, Mlx, Mmaa, Mmab, Mmachc, Mmadhc, Mms22l, Mnat1, Mnd1, Mob1a, Mob1b, Mob4, Mocs1, Mocs3, Mgat2, Mon1b, Morn1, Mospd3, Mpc2, Mphosph10, Mplkip, Mpst,
Mpv17, Mre11a, Mri1, Mrm2, Mrm3, Mrnip, Mrpl1, Mrpl12, Mrpl15, Mrpl18, Mrpl2, Mrpl21, Mrpl24, Mrpl27, Mrpl30, Mrpl33, Mrpl45, Mrpl47, Mrpl48, Mrpl50, Mrpl52, Mrpl53, Mrpl55, Mrpl57, Mrps12,
Mrps14, Mrps16, Mrps17, Mrps23, Mrps25, Mrps26, Mrps27, Mrps31, Mrps28, Mrps35, Mrps5, Mrps7, Mrs2, Msh2, Msrb1, Msto1, Psap, Mtcp1, Mterf3, Mterf4, Mtf1, Mtf2, Mtfmt, Mtfr2, Mthfd1, Mthfr,
Mthfs, Mthfsd, Mtif2, Mtln, Mtmr12, Mtmr2, Mtrfr, Mxi1, Mybpc3, Mydgf, Myl12b, Myl6, Myo15a, Myo19, Myo1c, Myo9b, Mysm1, Mzb1, Naa10, Naa16, Nabp2, Nadk, Nagk, Nap1l4, Naprt,
Narf, Nars1, Nars2, Nat10, Nat9, Naxd, Nbeal2, Ncapd2, Ncapg, Ncapg2, Ncaph, Ncaph2, Ncln, Ncoa4, Ncstn, Ndc1, Ndc80, Nde1, Drg1, Ndufa11, Ndufa2, Ndufa3, Ndufa6, Ndufa7, Ndufa9,
Ndufaf3, Ndufb11, Ndufb2, Ndufb5, Ndufb9, Ndufs3, Ndufv1, Ndufv3, Nedd8, Nek1, Nek7, Nek9, Nelfa, Nemf, Neurl3, Nfatc2ip, Nfe2l2, Nfkb2, Nfkbia, Nfs1, Nfx1, Nhlrc1, Niban1, Niban3, Nif3l1,
Nipa2, Nit1, Nit2, Nkiras1, Nmral1, Nol10, Nop14, Nop2, Nop53, Nop56, Nopchap1, Nosip, Npb, Npc2, Nr2c2ap, Tec, Sf1, Nrdc, Nrros, Nsa2, Nsrp1, Nsun2, Nsun3, Nsun4, Nsun6,
Nt5c, Nt5c3, Nt5dc2, Ntan1, Nubp1, Nucleolin, Nudcd1, Nudt1, Nudt21, Nufip1, Nup133, Nup37, Nup54, Nup85, Nutf2, Nutf2-ps1, Nxf1, Oat, Oaz1, Oaz1-ps, Obi1, Ocel1, Ogfod1, Ogg1, Oip5,
Oip5os1, Ola1, Opa3, Or11m3, Orc1, Orc3, Orc5, Ormdl1, Os9, Osgep, Osm, Ost4, Ostf1, Ostm1, Otub1, Oxa1l, Oxld1, Oxnad1, P2rx4, P3h1, P4ha1, P4hb, Pa2g4, Pabpc1, Paf1,
Pafah1b2, Paics, Paip2, Palb2, Pank1, Pank2, Panx3, Paqr7, Parl, Parn, Parp11, Parpbp, Pars2, Particl, Pax3, Pcca, Pcdh7, Pcmt1, Pcnp, Pcnt, Pcyox1l, Pcyt1a, Pdap1, Pdcd11, Pdcd2,
Pdcd2l, Pdcd6, Pdcd7, Pde6d, Pdhx, Pdia3, Pdlim7, Pdss1, Pdss2, Pdxp, Peg3, Per1, Per2, Pex11b, Pex12, Pex16, Pfas, Pfdn2, Pfdn5, Pfkfb4, Pfkp, Pgam1, Pgm2, Pgm2l1, Pgm3,
Pgrmc1, Phactr4, Phaf1, Phb1, Phb2, Phf1, Phf5a, Phip, Phrf1, Phtf1os, Pi4k2a, Pi4kb, Pigh, Pigl, Pigo, Pigt, Pigv, Pip4p1, Pip5k1a, Pip5kl1, Pisd-ps1, Pisd-ps2, Pisd-ps3, Pithd1, Pitrm1,
Pkd2l2, Pkp2, Pla2g6, Plau, Plek, Plgrkt, Plk1, Plk4, Plscr1, Plscr3, Pmf1, Pmpca, Pms1, Pnkp, Pnn, Pnpla6, Pnpla8, Pnpt1, Pnrc2, Podxl2, Pofut2, Pofut4, Poglut2, Pola2, Pold1,
Pold2, Pold3, Pole3, Pole4, Polg2, Poli, Polm, Polr1b, Polr1g, Polr2b, Polr2d, Polr2f, Polr2j, Polr3b, Polr3d, Polr3k, Pomp, Pomt1, Pon3, Pop7, Pot1a, Ppa2, Ppcdc, Ppcs, Ppef2,
Ppid, Ppie, Ppif, Ppifos, Ppil2, Ppil3, Ppil4, Ppip5k2, Ppme1, Ppp1cb, Ppp1r15b, Ppp1r8, Ppp2r1a, Ppp4c, Ppp4r3b, Ppp6r1, Pqbp1, Pradc1, Prc1, Prdx1, Prdx2, Prdx4, Preb, Prelid1, Prim2,
Prkar1b, Prkcsh, Prkd2, Prlh, Prmt5, Prmt7, Prnp, Prodh, Prorp, Prorsd1, Prpf3, Prpf38a, Prpf38b, Prpf4, Prps1l3, Prpsap1, Prr13, Prr14l, Prr15l, Prrc2c, Prrt2, Prss38, Prss40, Prune1, Psat1,
Psen1, Psenen, Psma5, Psma6, Psmb1, Psmb2, Psmb3, Psmb4, Psmc3ip, Psmc5, Psmd12, Psmd2, Psmd4, Psmd5, Psme3, Psmg1, Psmg2, Psmg4, Pspc1, Psph, Ptar1, Ptcd2, Ptcd3, Ptger1, Ptges3l,
Ptgr2, Ptpa, Ptpn18, Ptpn7, Ptprcap, Lars1, Ptrh2, Ptrhd1, Pts, Pttg1, Pttg1ip, Puf60, Pum1, Pus1, Pwp2, Pycr2, Pygb, Pygo2, Pym1, Pyroxd2, Qars1, Qpctl, Qrich1, Qtrt1, Rab10os,
Rab11fip1, Rab18, Rab21, Rab24, Rab33b, Rab5a, Rab5b, Rabepk, Rabggta, Rabif, Rabl3, Rac2, Rad17, Rad50, Rad51ap1, Rad54b, Rad9b, Raf1, Ralbp1, Ramacl, Ranbp6, Rapgef6, Rars2, Rassf7, Raver1,
Rb1cc1, Rbbp5, Rbck1, Rbis, Rbl1, Rbm12b2, Rbm14, Rbm19, Rbm22, Rbm25, Rbm26, Rbm27, Rbm34, Rbm39, Rbm3os, Rbm4, Rbm43, Rbm44, Rbm4b, Rbm5, Rbm6, Rbm7, Rbm8a, Rcc1l, Rcl1,
Rdh13, Pan2, Rdm1, Recql4, Reep2, Retsat, Rexo1, Rexo2, Rfc4, Rgl2, Rgs1, Rhbdd1, Rhbdd3, Rhof, Rhot2, Rilp, Rin1, Riok2, Rmc1, Rmdn3, Rmi1, Rnasel, Rnd1, Rnf10, Rnf113a2,
Rnf121, Rnf123, Rnf135, Zfp36, Rnf149, Rnf151, Rnf181, Rnf25, Rnf41, Rnh1, Rnpc3, Rnps1, Rnu11, Rnu12, Rogdi, Rom1, Romo1, Ropn1l, Rpa3, Rpf1, Rpf2, Rpl11, Rpl14, Rpl15, Rpl22l1,
Rpl23a, Rpl26, Rpl27, Rpl29, Rpl35, Rpl36a, Rpl37a, Rpl39, Rpl4, Rpl7, Rpl7l1, Rpl9, Rplp1, Rplp2, Rpp14, Rpp38, Rps13, Rps14, Rps15, Rps18, Rps19, Rps21, Rps28, Rps5, Rps6,
Rps6ka5, Rps6kb1, Rps6kc1, Rps7, Rpusd1, Rpusd2, Rraga, Rrm2b, Rrn3, Rrp1b, Rrp36, Rrp7a, Rsbn1, Rsbn1l, Rsl1d1, Rsl24d1, Rsrc2, Rusc1, Ruvbl1, Sack1d, Samm50, Samtor, Sap30bp, Sapcd2, Sar1b,
Saraf, Sart3, Sass6, Saxo6, Saysd1, Scaf8, Scamp4, Scand1, Scarna2, Scfd1, Scfd2, Scimp, Scn4a, Scnm1, Sdf2, Sdf2l1, Sdha, Sdhaf1, Sdhaf2, Sdhd, Sec16a, Sec23a, Sec23b, Sec24a, Sec24c,
Sec31a, Sec61b, Sec61g, Sec62, Secisbp2, Seh1l, Selenbp1, Selenbp2, Selenoh, Selenoi, Selenok, Selenoo, Selenos, Selenot, Selenow, Senp1, Senp5, Septin11, Septin2, Serac1, Serbp1, Serhl, Serinc3, Serpinb9f, Serpine1,
Sertad1, Sesn2, Setd4, Setd7, Setdb2, Aig1, Wbp4, Sf3b1, Sf3b3, Sf3b5, Sf3b6, Sfpq, Sfxn2, Sfxn4, Sgf29, Sh3yl1, Sharpin, Shld2, Shoc2, Sigmar1, Sir2l1, Sirt4, Skic8, Skp1, Slbp,
Slc10a1, Slc10a7, Slc16a1, Slc16a5, Slc17a9, Slc18a1, Slc1a7, Slc20a1, Slc22a5, Slc23a3, Slc25a30, Slc25a36, Slc25a4, Slc26a2, Slc29a2, Slc2a1, Slc30a9, Slc31a1, Slc33a1, Slc35a4, Slc35b1, Slc35d1, Slc35d2, Slc39a5, Slc39a6,
Slc41a1, Slc66a3, Slc68a2, Slc7a4, Slc7a6os, Slirp, Slitrk5, Slx4ip, Slx9, Smarcal1, Smarcc1, Smc1a, Smc2, Smc3, Smg5, Smg8, Smg9, Smim10l1, Smim13, Smim7, Snap29, Snapc1, Snapc5, Snhg10, Snhg11,
Snhg20, Snhg26, Snhg7, Snora26, Snora43, Snora44, Snora5c, Snora64, Snora70, Snord16a, Snord55, Snord57, Snord68, Snord85, Snord88a, Snord88c, Snord96a, Snord99, Snrnp200, Snrnp40, Snrnp48, Snrnp70, Snrpa, Snrpb, Snrpe,
Snupn, Snw1, Snx14, Snx17, Snx5, Snx6, Acat2, Sod1, Son, Sp3, Spaca4, Spag5, Spag7, Spata24, Spc24, Spdl1, Spdyaos, Spink7, Sptb, Sptlc2, Sptssa, Spty2d1, Sqle, Sqstm1, Sra1,
Srd5a3, Srek1ip1, Srgap2, Srp19, Srp54a, Srp54b, Srp54c, Srp68, Srpra, Srrt, Srsf1, Srsf2, Srsf3, Ss18, Ssr4, St13, St7, Stab1, Stard4, Stard7, Stat2, Stat6, Steep1, Stk11ip, Stkld1,
Stoml2, Strada, Stradb, Stt3a, Stt3b, Stx11, STXBP3A, Stxbp4, Sub1, Sugp1, Sumf1, Sumf2, Sumo1, Supt3, Supt5, Supt6, Supv3l1, Surf1, Surf2, Swap70, Syce2, Syncrip, Syngr4, Synj2bp, Sytl1,
Tac4, Tacc1, Tacc3, Taf1, Taf10, Taf12, Taf13, Taf15, Taf5, Taf9, Taldo1, Taok1, Tapbp, Tapbpl, Tasp1, Tatdn1, Tbc1d10c, Tbc1d15, Tbc1d24, Tbc1d7, Tbce, Tbp, Tbrg1, Tbrg4, Tbxa2r,
Tceanc2, Tcf25, Tcp1, Tcta, TCTE3, Tctn2, Tdp2, Tecpr2, Tefm, Terf1, Terf2ip, Tex30, Tex9, Tfam, Tfb2m, Tfcp2l1, Tgds, Tgfbrap1, Tgm1, Tgoln2, Thada, Thap1, Thap2, Thap4, Thap6,
Thap7, Them4, Thoc1, Thoc5, Thoc6, Thrap3, Thsd7b, Thumpd1, Thumpd3, Tia1, Tial1, Timm10b, Timm17a, Timm21, Timm23, Timm44, Timm8a1, Timm8b, Timm9, Timmdc1, Tipin, Tiprl, Tkfc, Tkt, Tle3,
Tle4, Tlnrd1, Tm2d3, Tm6sf2, Tma7, Tmbim6, Tmc6, Tmco1, Tmco4, Tmco6, Tmed1, Tmed10, Tmed3, Tmed5, Tmem106a, Tmem107, Tmem11, Tmem116, Tmem123, Tmem126a, Tmem126b, Tmem127, Tmem14c, Tmem161a, Tmem167b,
Tmem175, Tmem183a, Tmem208, Tmem209, Tmem219, Tmem222, Tmem223, Tmem230, Tmem235, Tmem238, Tmem258, Tmem260, Tmem41b, Tmem59, Tmem68, Tmem86b, Tmem87a, Tmf1, Tmpo, Tmppe, Tmx1, Tmx3, Tnfsf9, Tnpo2, Tnpo3,
Tnrc6c, Tob1, Toe1, Togaram1, Tollip, Tomm20, Tomm34, Top3a, Topors, Tor1a, Tor1b, Tpd52l2, Tpp1, Tpp2, Tpx2, Tra2a, Trak2, Trap1, Trappc1, Trappc13, Trappc2b, Trappc4, Trappc6a, Trex1, Triap1,
Trib3, Trim12c, Trim28, Trim33, Trim35, Trim7, Trip11, Trip13, Trir, Trmo, Trmt10a, Trmt11, Trmt1l, Trmt44, Trmt6, Trnau1ap, Trp53rkb, Trpm7, Tsacc, Tsc22d4, Tsen34, Tsga10, Tsn, Tsnaxip1, Tspan32,
Tspo, Tspo2, Tspoap1, Tspyl1, Tsr1, Tssc4, Tssk6, Ttc14, Ttc27, Ttc36, Ttll3, Ttll5, Ttpal, Tubd1, Tube1, Tubg1, Tubgcp5, Tuft1, Tusc2, Tut4, Txn1, Txn2, Txndc11, Txndc9, Txnip,
Txnl1, Tyk2, Tyms, Tyw3, Tyw5, Tzmp1, U2af1, U2surp, Ubac2, Ubap2, Ube2b, Ube2c, Ube2d-ps, Ube2f, Ube2frt, Ube2g1, Ube2g2, Ube2k, Ube2t, Ube2v2, Ube2w, Ube3a, Ubl7, Ubn2, Ubqln1,
Ubr2, Ubr7, Ubxn4, Ubxn6, Ubxn8, Uchl3, Uck1, Ufl1, Ufsp2, Uggt1, Ulk3, Unc50, Unc5cl, Unk, Upf3a, Uqcc1, Uqcc5, Uqcr10, Uqcr11, Uqcrb, Uqcrc1, Uqcrh, Uqcrq, Urm1, Uros,
Usp16, Usp48, Usp5, Usp8, Uspl1, Utp18, Utp6, Uxt, Vac14, Vamp1, Vasp, Vcpkmt, Vdac2, Vegfa, Vgll4, Vkorc1, Vma22, Vmac, Vmn2r29, Vmp1, Vps11, Vps16, Vps26c, Vps33a, Blm,
Vps8, Vrk1, Vti1b, Wasf1, Washc2, Washc4, Wdr20, Wdr27, Wdr36, Wdr43, Wdr45b, Wdr48, Wdr55, Wdr62, Wdr73, Wdr74, Wdr75, Wdr76, Wdr77, Wdr83, Wdr89, Wee1, Wipi2, Wnk1, Wnk4,
Wrnip1, Xpo4, Xrcc2, Rad51, Xrcc4, Xrcc5, Xrn1, Xrn2, Yars2, Yif1b, Yju2, Yju2b, Ythdc1, Ywhae, Ywhag, Ywhaq, Ywhaz, Zbtb1, Zbtb11, Zbtb21, Zbtb40, Zbtb44, Zbtb45, Zc3h10, Zc3h13, Zc3h15,
Zc3h6, Zc3hav1, Zc3hav1l, Zc3hc1, Zcchc10, Zcchc17, Zcchc7, Zcchc9, Zdhhc22, Zfand1, Zfand2a, Zfand2b, Zfc3h1, Zfp1, Zfp110, Zfp119a, Zfp119b, Zfp13, Zfp146, Zfp148, Zfp189, Zfp207, Zfp213, Pex1, Zfp329,
Zfp335, Zfp36l2, Zfp397, Zfp410, Zfp414, Zfp420, Zfp426, Zfp428, Zfp433, Zfp438, Zfp457, Zfp472, Zfp51, Zfp513, Zfp54, Zfp574, Zfp593os, Zfp595, Zfp597, Zfp60, Zfp607a, Zfp61, Zfp617, Zfp619, Zfp62,
Zfp622, Zfp638, Zfp639, Zfp64, Zfp644, Zfp658, Zfp668, Zfp672, Zfp68, Zfp687, Zfp688, Zfp691, Zfp712, Zfp729a, Zfp746, Zfp747l1, Zfp748, Zfp764l1, Zfp799, Zfp809, Zfp81, Zfp830, Zfp84, Zfp866, Zfp867,
Zfp868, Zfp869, Zfp87, Zfp874b, Zfp930, Zfp938, Zfp94, Zfp942, Zfp943, Zfp953, Zfp954, Zfp955a, Zfp955b, Zfp956, Zfp959, Zfp961, Zfp963, Zfp971, Zfp975, Zfp983, Zfp984, Zfr, Zfyve16, Zfyve19, Zfyve26,
Zmat2, Zmpste24, Zmym2, Zmynd12, Zng1, Znrd2, Zpbp, Zpr1, Zscan22, Zswim3, Zswim8, Zswim9, Zwint

Gene set: POLR2AphosphoS5 G1E mm9
